Transcription factor: ZNF696 (zinc finger protein 696)
Species: Homo sapiens
Database: ChEA3 tissue library, endocrine glands
Content: genes co-expressed with the factor in samples of this tissue

Co-expressed genes (300):
WDR45B CPOX MPZL1 SMC1A BICD2 RAC1 SLC71A2 ZC4H2 MTMR2 SERBP1 AGPS THAP4 ADAM9 SCRN1 MCIDAS RP11-187C18.3 SLC39A1 POGLUT3 ZNF142 ARMC1 TOR3A ALCAM PLXNA1 ROR1 CEMIP2
HDGF FAM120A LZTS1 PRKCE WNT5B SMG5 PTDSS1 KHSRP PREP TEAD2 RXRA CANT1 DHFR WWP1 ENO1 SMC3 RP11-603B24.2 DHX9 RP11-73M18.2 JPT2 HGH1 FLII PPP1R26 FGD1 AC023283.1
NF2 PARP1 FOXO3B TMEM185B CERK VPS35 MTMR1 ACTN4 TOMM40L DCAF1 XRCC5 UBQLN4 GNA12 ZNRF2P1 GNRHR2P1 ASIC1 UBR7 PRRC2A TSSK5P MCM3 CSTF2T MICALL1 ANKRD52 GAS2L1 PTPRD
KIFBP C3orf18 FBXL14 CD2AP DCBLD1 PPP6R1 TIGD3 CAPN2 F12 TMEM250 MAPKAP1 SLC52A2 KPNB1 TMTC4 BCAR1 GLO1 RP11-574F21.3 EMC2 HNRNPAB SPAG1 PKN3 TAB2 CDC50A HNF1B AHCTF1
TMEM109 VARS1 GTF3C4 CYFIP1 MYO1C EIF4G2 RP11-80H5.5 TGFBRAP1 SLC4A2 PABPC4L DND1P1 SYNGR3 FASN RAB11FIP5 IRAK1 LL0XNC01-240C2.1 PRIM1 NDST1 FTSJ3 ACTR2 ROR2 GLTPD2 PROSER1 PTBP1 TTL
RAD21 RRP1B AC129492.1 LINC02693 TRAF3 UBAC1 BOP1 SLK SMARCA4 PCDHB12 CDC42BPA LANCL1 NDFIP2 RBMS1 NELFB SH3KBP1 MAF1 PSMD3 KRT80 MYO1B RAB35 RFC1 FBXO45 DIAPH1 DARS2
GOLPH3 ABCF2 CRIM1 MYOF EIF3A POLD1 UCK2 RBFOX2 AADAT PKN1 VOPP1 PIEZO1 KTN1 PDCL LRP10 RAB6B GLRB MCM6 CSPG5 PTPA SNPH TATDN2 GJA3 REXO4 NACC2
FIGNL1 SAP30L PAK2 AIDA USP1 AC006538.4 LRRFIP1 IPO9 FIRRM MCMBP PYGL TFDP1 CCNO FAM168B RP11-177C12.1 EIF4H ZNF768 IPO5 TMEM121 FAM86JP XYLT2 MYH9 CDKN2C IRX3 CTC-436P18.5
S100A16 SNX12 IARS2 DEGS1 CMTM1 KIF21A CKLF-CMTM1 GRHL1 DPY19L2P5 AP1AR NAXE ARHGAP39 NOP9 DDX12P LAMA3 AP1B1 SERTAD4 PPP4R3A CSNK1G2 TSLIG3A SNRNP200 U2AF2 WDR5 PAQR4 ACLY
RP1-89D4.1 ZNF837 UPF1 DNMBP RAD51AP1 SMIM13 EIF3B EIF4G1 VAMP7 ANKRD27 G3BP1 RFC3 ARF3 TRNP1 VDAC1 NUP188 LRRC46 TRPV4 NUCLEOLIN TIGD4 GPATCH4 MBP HMGXB3 MICOS10-NBL1 PCNA
TBL3 CIZ1 MAP4 DSG2 CHDH MAGEE1 MGAT4A HNRNPL RP11-27I1.6 APPL1 DDX21 TFAM AL592183.1 FAM3C2P RAB3GAP1 SMARCD1 CRACD RFLNB SMKR1 GOPC NECTIN1 LRRN4 DCTN1 TRIM35 PPM1G
RBBP8 GATAD2A ERLN ABCF1 ZNF775 HPS6 ZDHHC7 EPRS1 PAICS PALS1 PSMD2 TIMELESS AFG3L2 RP11-435F17.3 CTPS1 BCO1 PLAA DCAF7 TOM1L1 RAB19 ZNF48 MCC RP13-608F4.5 NOLC1 TCF19
